# GO0008327 methyl cpg binding

Organism: Rattus norvegicus
Source: miEAA, miRWalk GO mature

microRNAs (1):
- rno-miR-132-3p
